Set: amino sugar metabolic process
Species: Homo sapiens
Database: Harmonizome dataset GO Biological Process Annotations 2023
Description: The chemical reactions and pathways involving any amino sugar, sugars containing an amino group in place of a hydroxyl group. (Gene Ontology, GO_0006040)
Link: http://amigo.geneontology.org/amigo/term/GO_0006040
Set type: biological process
Association: gene-biological process associations from curated gene annotations
Measurement: association by literature curation

Genes (10):
- B4GALNT2 (beta-1,4-N-acetyl-galactosaminyltransferase 2 (SID blood group))
- GNE (glucosamine (UDP-N-acetyl)-2-epimerase/N-acetylmannosamine kinase)
- CSGALNACT1 (chondroitin sulfate N-acetylgalactosaminyltransferase 1)
- ST6GAL1 (ST6 beta-galactoside alpha-2,6-sialyltransferase 1)
- ST3GAL1 (ST3 beta-galactoside alpha-2,3-sialyltransferase 1)
- SLC35A3 (solute carrier family 35 member A3)
- GFPT2 (glutamine--fructose-6-phosphate transaminase 2)
- FN3K (fructosamine 3 kinase)
- EXTL2 (exostosin like glycosyltransferase 2)
- GFPT1 (glutamine--fructose-6-phosphate transaminase 1)
